# CHLOROTHALONIL

Organism: Homo sapiens
Source: Probes & Drugs

Targets (11):
- ALDH1A1 (aldehyde dehydrogenase 1 family member A1): biochemical pActivity 4.35
- CYP3A4 (cytochrome P450 family 3 subfamily A member 4): biochemical pActivity 5.5
- FTL (ferritin light chain): biochemical pActivity 4.8
- HPGD (15-hydroxyprostaglandin dehydrogenase): biochemical pActivity 5.6
- IMPA1 (inositol monophosphatase 1): biochemical pActivity 4.6
- KMT2A (lysine methyltransferase 2A): biochemical pActivity 4.6
- MAPK1 (mitogen-activated protein kinase 1): biochemical pActivity 5.65
- MAPT (microtubule associated protein tau): biochemical pActivity 5.7
- MEN1 (menin 1): biochemical pActivity 4.6
- RORC (RAR related orphan receptor C): biochemical pActivity 5.68
- TP53 (tumor protein p53): biochemical pActivity 5.3
